ARRDC4 (Homo sapiens): relations recorded in curated interaction databases

ARRDC4 interacts with ADRB2 (BioGRID) [PMID 21982743]; ARRB1 (BioGRID) [PMID 23236378]; ARRB2 (BioGRID) [PMID 23236378]; AVPR2 (IntAct/BioGRID) [PMID 23236378]; IFIH1 (BioGRID) [PMID 28594402]; ITCH (IntAct/BioGRID) [PMID 23236378]; NEDD4L (IntAct/BioGRID) [PMID 23236378]; TRIM65 (BioGRID) [PMID 28594402]; TRIM66 (BioGRID) [PMID 31753913]; WWP1 (BioGRID) [PMID 33961781]; WWP2 (IntAct/BioGRID) [PMID 23236378].